Set: Folic Acid
Species: Homo sapiens
Database: Enrichr library PhenGenI Association 2021
Set type: genes mapped to variants associated with a trait
Resource: https://www.ncbi.nlm.nih.gov/gap/phegeni

Genes (64):
ITGA11, EPHA4, MYT1L-AS1, NPPA, DCDC2C, LOC102724615, IL10RA, RNF138, ENTREP2, TRIM60P18, BOD1L2, HHLA2, HSP90AB2P, VN1R39P, KDM8, DEUP1, MIR3681, C1orf167, ADAMTS18, ZNF680, SLC36A4, SRP14-DT, MIR378C, PRKG1, TMPRSS13,
ANKRD6, NPPA-AS1, LMLN, ZNF608, LOC101927967, TLL1, RNA5SP156, ESRRG, TXLNB, CLCN6, MTHFR, ZNF736, YWHAEP1, MAGI2, SLX4IP, NUDT7, HMGB1P29, MIR4268, RNU7-2P, CEP295, C8orf34, GLRX3, HAS2, RPL6P5, TRIB2,
VAT1L, SORCS1, FHIT, FSIP1, LETM2, LDLRAD4, RPL35AP19, NPM1P48, ST8SIA3, GPATCH2, CUX1, TSPAN18, RPL34P22, LINC01250
